# alpha-beta T cell activation

Organism: Homo sapiens
Source: Gene Ontology annotations
Aspect: biological process
Evidence codes: IDA direct assay; NAS non-traceable author statement

The change in morphology and behavior of an alpha-beta T cell resulting from exposure to a mitogen, cytokine, chemokine, cellular ligand, or an antigen for which it is specific.

Genes annotated directly (8):
- TRBC2 (T cell receptor beta constant 2): involved in, NAS PMID:29789755
- CD3G (CD3 gamma subunit of T-cell receptor complex): involved in, NAS PMID:29789755
- INS (insulin): involved in, IDA PMID:10604997
- CD3E (CD3 epsilon subunit of T-cell receptor complex): involved in, NAS PMID:29789755
- CD3D (CD3 delta subunit of T-cell receptor complex): involved in, NAS PMID:29789755
- CD247 (CD247 molecule): involved in, NAS PMID:29789755
- TRAC (T cell receptor alpha constant): involved in, NAS PMID:29789755
- TRBC1 (T cell receptor beta constant 1): involved in, NAS PMID:29789755

Complexes and other annotated entities (2):
- Alpha-beta T cell receptor complex, TRBC1 variant: involved in, NAS PMID:29789755
- Alpha-beta T cell receptor complex, TRBC2 variant: involved in, NAS PMID:29789755

Further genes annotated to more specific terms (91):
- PSMA6 (proteasome 20S subunit alpha 6)
- STAT4 (signal transducer and activator of transcription 4)
- PSMA7 (proteasome 20S subunit alpha 7)
- PSMB4 (proteasome 20S subunit beta 4)
- JAK1 (Janus kinase 1)
- LGALS9 (galectin 9)
- ZFPM1 (zinc finger protein, FOG family member 1)
- ICOSLG (inducible T cell costimulator ligand)
- STAT3 (signal transducer and activator of transcription 3)
- SOCS3 (suppressor of cytokine signaling 3)
- TNFSF8 (TNF superfamily member 8)
- TNFSF4 (TNF superfamily member 4)
- NCR3LG1 (natural killer cell cytotoxicity receptor 3 ligand 1)
- ZBTB7B (zinc finger and BTB domain containing 7B)
- TBK1 (TANK binding kinase 1)
- MTOR (mechanistic target of rapamycin kinase)
- RORC (RAR related orphan receptor C)
- ICOS (inducible T cell costimulator)
- CLEC2A (C-type lectin domain family 2 member A)
- PTGER4 (prostaglandin E receptor 4)
- CD44 (CD44 molecule (IN blood group))
- NKG7 (natural killer cell granule protein 7)
- NCR3 (natural cytotoxicity triggering receptor 3)
- IL18 (interleukin 18)
- KLRF1 (killer cell lectin like receptor F1)
- PSMB1 (proteasome 20S subunit beta 1)
- STOML2 (stomatin like 2)
- PIK3R1 (phosphoinositide-3-kinase regulatory subunit 1)
- KMT2A (lysine methyltransferase 2A)
- IL21 (interleukin 21)
- TOX (thymocyte selection associated high mobility group box)
- TBX21 (T-box transcription factor 21)
- CEBPB (CCAAT enhancer binding protein beta)
- SPN (sialophorin)
- PSMB11 (proteasome subunit beta 11)
- HLA-A (major histocompatibility complex, class I, A)
- PSMB10 (proteasome 20S subunit beta 10)
- PSMA1 (proteasome 20S subunit alpha 1)
- ANXA1 (annexin A1)
- IL6 (interleukin 6)
- GPR183 (G protein-coupled receptor 183)
- BAG6 (BAG cochaperone 6)
- GATA3 (GATA binding protein 3)
- CLEC4A (C-type lectin domain family 4 member A)
- TMEM98 (transmembrane protein 98)
- PSMA5 (proteasome 20S subunit alpha 5)
- PSMB9 (proteasome 20S subunit beta 9)
- ATP7A (ATPase copper transporting alpha)
- PSMA2 (proteasome 20S subunit alpha 2)
- IL12B (interleukin 12B)
- IRF4 (interferon regulatory factor 4)
- FOXP3 (forkhead box P3)
- PSMA3 (proteasome 20S subunit alpha 3)
- HMGB1 (high mobility group box 1)
- ELF4 (E74 like ETS transcription factor 4)
- SEMA4A (semaphorin 4A)
- CTSL (cathepsin L)
- BATF (basic leucine zipper ATF-like transcription factor)
- PSMB8 (proteasome 20S subunit beta 8)
- LEF1 (lymphoid enhancer binding factor 1)
- CLEC2B (C-type lectin domain family 2 member B)
- RHOA (ras homolog family member A)
- PSMB2 (proteasome 20S subunit beta 2)
- NFKBIZ (NFKB inhibitor zeta)
- PTCRA (pre T cell antigen receptor alpha)
- PSMB3 (proteasome 20S subunit beta 3)
- IL10 (interleukin 10)
- LCK (LCK proto-oncogene, Src family tyrosine kinase)
- PDP2 (pyruvate dehydrogenase phosphatase catalytic subunit 2)
- HLA-E (major histocompatibility complex, class I, E)
- RSAD2 (radical S-adenosyl methionine domain containing 2)
- SLAMF6 (SLAM family member 6)
- AP3B1 (adaptor related protein complex 3 subunit beta 1)
- ASCL2 (achaete-scute family bHLH transcription factor 2)
- ATF2 (activating transcription factor 2)
- IL6R (interleukin 6 receptor)
- CDH26 (cadherin 26)
- EOMES (eomesodermin)
- IL6ST (interleukin 6 cytokine family signal transducer)
- MYB (MYB proto-oncogene, transcription factor)
- FOXP1 (forkhead box P1)
- CLEC2D (C-type lectin domain family 2 member D)
- PSMA4 (proteasome 20S subunit alpha 4)
- ENTPD7 (ectonucleoside triphosphate diphosphohydrolase 7)
- MEN1 (menin 1)
- RORA (RAR related orphan receptor A)
- CRACR2A (calcium release activated channel regulator 2A)
- LY9 (lymphocyte antigen 9)
- IL18RAP (interleukin 18 receptor accessory protein)
- IL18R1 (interleukin 18 receptor 1)
- ITK (IL2 inducible T cell kinase)

Identifier: GO:0046631
Synonyms: alpha-beta T lymphocyte activation; alpha-beta T-cell activation; alpha-beta T-lymphocyte activation
Parent terms: is a T cell activation
Child terms with annotated genes: alpha-beta T cell activation involved in immune response (46); CD4-positive, alpha-beta T cell activation (68); CD8-positive, alpha-beta T cell activation (20); alpha-beta T cell differentiation (71); alpha-beta T cell proliferation (1); NK T cell activation (11)
